Organism: Homo sapiens
Source: Probes & Drugs

Targets (12):
- TNK1 (tyrosine kinase non receptor 1): inhibitor; biochemical pActivity 6.52
- MAPK11 (mitogen-activated protein kinase 11): inhibitor; biochemical pActivity 5.9
- MAPK14 (mitogen-activated protein kinase 14): inhibitor; biochemical pActivity 5.78
- TP53RK (TP53 regulating kinase): inhibitor; biochemical pActivity 5.64
- YES1 (YES proto-oncogene 1, Src family tyrosine kinase): inhibitor; biochemical pActivity 6.23
- HCK (HCK proto-oncogene, Src family tyrosine kinase): inhibitor; biochemical pActivity 6.03
- IRAK3 (interleukin 1 receptor associated kinase 3): inhibitor; biochemical pActivity 5.87
- LYN (LYN proto-oncogene, Src family tyrosine kinase): inhibitor; biochemical pActivity 5.8
- RIPK3 (receptor interacting serine/threonine kinase 3): inhibitor; biochemical pActivity 5.78
- PIP4K2C (phosphatidylinositol-5-phosphate 4-kinase type 2 gamma): inhibitor; biochemical pActivity 5.71
- RET (ret proto-oncogene): inhibitor; biochemical pActivity 6.35
- DDR1 (discoidin domain receptor tyrosine kinase 1): inhibitor; biochemical pActivity 5.74

Compound: GSK327238A
